# ZNF417 (zinc finger protein 417)

Organism: Homo sapiens
Source: ChEA3 tissue library, retina
Content: genes co-expressed with the factor in samples of this tissue

Co-expressed genes (300):
ZNF841 TTC3 ZNF551 RBM39 ZNF528 ZNF154 BRWD3 RAB11FIP1P1 ZNF160 ZNF776 PAXBP1 DDX17 LTN1 ZNF550 ZNF586 KDM6A SON ZNF737 ZNF606 ZNF227 SPIN3 ZNF337 OFD1 ZNF260 CECR2
NEXMIF ZNF594 LRRC37B ZNF558 ZFP30 ZNF211 ZNF112 ZNF491 ZIK1 ZNF253 CRKL ZNF134 ATRX PAFAH1B1 ZMAT1 CCP110 POLI ZNF397 ZNF711 ZNF587 SUGP2 YPEL1 INTS6L GPRASP3 ZNF559
ZNF45 CARD8 SS18L1 ZNF781 CBFA2T2 OGT PCDH19 MSI2 HMGN1 MBTD1 THOC2 DPY19L3 RALGAPA2 SMIM17 TCP11X2 C21orf91 ZNF418 RP3-389A20.5 SMAD4 ZNF507 ZSCAN29 WSB1 PAK3 CEP95 RP5-981L23.2
MTMR4 LUC7L3 DNAAF9 ZNF24 TMEM170A ZIC3 PAK5 KIZ UBXN7 SPAG9 ZNF443 AC074141.3 RGL4 EWSR1 ZNF559-ZNF177 ARK2C RBM41 ZNF83 TAF1 GOLGA6L9 CYP2D6 RBMX CHD6 BRWD1 ZNF532
NINL OGA ZNF350 RP11-266L9.6 TP53BP1 ZNF738 ZNF763 DLG3 GABPA ZNF708 SRSF6 ADNP ZNF610 CHD2 ZNF180 CH17-258A22.4 ZNF627 RP11-258C19.4 PCDH11X ZNF577 NHS MORC3 RRN3P1 ZNF461 SCML2P2
SPIN4 ZNF616 ASXL3 PEG3 DNMT3B CDH20 ZNF137P ZNF329 ZNF133 ZNF780B ZNF254 DYRK1A PPM1D MAGEE2 CTC-360J11.4 ZNF709 ZNF207 TTC28 ZNF543 ZNF175 RHBDL3 NCBP3 MTMR3 GABPB1 ZFP90
ZNF136 ZNF235 PCYT1B FAM217B RP4-669P10.19 ZNF266 ZNF846 ZNF749 STX16-NPEPL1 CTC-325H20.7 VEZF1 PHF6 ZKSCAN2 WASH5P ZNF700 HNRNPA2B1 VSTM2B MSL1 CLK1 PNISR ZNF833P NXF2B MARCHF6 MUM1 TAOK1
AGO4 ZNF304 BNIP3P9 CRNKL1 MMD TIA1 ZNF146 VN1R108P NLGN4X CASC3 KIDINS220 RP11-242D8.2 ZNF778 GTF2IP4 HNRNPA3 TTLL9 PIAS1 RP11-255H23.2 ZNF420 SRSF11 RIBC2 ZNF69 GCNT1P1 SCML2 POLR3F
RELCH PCMTD2 ZNF8 ZNF536 ADAMTS18 DACH2 FBXO11 ZFP1 ZNF649 ZNF135 DCTN5 GTF2IP1 ZNF682 WNK3 ZIM2 RIMKLB MAGOH2P LGI4 ZNF75D C2CD5 KIAA0408 SOCS7 MTCL2 CTD-2027I19.2 TFAP2C
NCAM1 THOC1 INSM1 YTHDC1 ZNF671 CGGBP1 EIF4A2 CTD-3018O17.5 PABPC5 RP11-835E18.4 IREB2 ZNF43 SRSF5 RBM25 USP43 RBL2 POGZ ZNF302 SLC25A27 SYNRG PREX1 ZC3H12B ZNF84 SEZ6L HUNK
NREP NOL4 MTCYBP21 TENM1 TMEM121B MYEF2 SLC25A36 KIAA0753 ADARB1 GPM6A CREBZF SETD5 RBM5 RALGAPB ZNF607 LRRC37A4P KCTD15 DDX5 CELF2 ZNF117 DMTF1 ZFP14 DCAF7 CCNG2 VASH2
CNTNAP4 GRIA2 HP1BP3 NUDT21 PLP1 CTC1 SETD6 ULK2 GSE1 ZNF182 EIF4G2 TTC14 ZCCHC18 NUDT11 DCAF8 HNRNPH1 CTPS2 FMR1 NSD3 RPAIN RBM6 RNPC3 RHOT1 SMC1A RAB28P5
